Organism: Homo sapiens
Source: Probes & Drugs

Targets (20):
- BLK (BLK proto-oncogene, Src family tyrosine kinase): inhibitor; biochemical pActivity 8.95; cellular pActivity 6.44
- BMX (BMX non-receptor tyrosine kinase): inhibitor; biochemical pActivity 9.21; cellular pActivity 7.94
- BTK (Bruton tyrosine kinase): inhibitor; covalent; biochemical pActivity 8.7; cellular pActivity 8.7; drug target
- CYP2C19 (cytochrome P450 family 2 subfamily C member 19): biochemical pActivity 5.12
- CYP2C8 (cytochrome P450 family 2 subfamily C member 8): biochemical pActivity 5.4
- CYP2C9 (cytochrome P450 family 2 subfamily C member 9): biochemical pActivity 5.24
- CYP3A4 (cytochrome P450 family 3 subfamily A member 4): biochemical pActivity 4.53
- EGFR (epidermal growth factor receptor): inhibitor; biochemical pActivity 8.59; cellular pActivity 7.04
- ERBB2 (erb-b2 receptor tyrosine kinase 2): inhibitor; biochemical pActivity 6.28
- ERBB4 (erb-b2 receptor tyrosine kinase 4): inhibitor; biochemical pActivity 8.8; cellular pActivity 6.44
- FGR (FGR proto-oncogene, Src family tyrosine kinase): inhibitor; biochemical pActivity 6.81
- FRK (fyn related Src family tyrosine kinase): inhibitor; biochemical pActivity 6.42
- GP6 (glycoprotein VI platelet): biochemical pActivity 6.29
- ITK (IL2 inducible T cell kinase): inhibitor; biochemical pActivity 7.25; cellular pActivity 6.69
- JAK2 (Janus kinase 2): inhibitor
- JAK3 (Janus kinase 3): inhibitor; biochemical pActivity 6.24
- LCK (LCK proto-oncogene, Src family tyrosine kinase): inhibitor; biochemical pActivity 6.73
- PTK6 (protein tyrosine kinase 6): inhibitor; biochemical pActivity 7.48
- TEC (tec protein tyrosine kinase): inhibitor; biochemical pActivity 8.22; cellular pActivity 6.69
- TXK (TXK tyrosine kinase): inhibitor; biochemical pActivity 8.53; cellular pActivity 6.44

Compound: zanubrutinib
